Organism: Danio rerio
Source: Alliance of Genome Resources disease annotations
Evidence codes: IEA electronic annotation

Associated genes (1):
- lama4 (laminin subunit alpha 4): implicated via orthology, IEA based on LAMA4 (Hsa)

Disease: dilated cardiomyopathy 1JJ
A dilated cardiomyopathy that has material basis in mutation in the LAMA4 gene on chromosome 6q21.
Identifier: DOID:0110438
Synonyms: CMD1JJ; LAMA4-RELATED CONDITION
Parent terms: is a autosomal dominant disease; is a dilated cardiomyopathy
